GO term: cell-substrate junction assembly
Species: Bos taurus
Database: Gene Ontology annotations
Description: The aggregation, arrangement and bonding together of a set of components to form a junction between a cell and its substrate.
Identifier: GO:0007044
Parent terms: is a cell junction assembly; is a cell-substrate junction organization
Child terms with annotated genes: hemidesmosome assembly (3); focal adhesion assembly (11)
Aspect: biological process
Evidence codes: IBA biological aspect of ancestor

Genes annotated directly (1):
- FN1 (fibronectin 1): involved in, IBA

Further genes annotated to more specific terms (14):
- TSPAN11 (tetraspanin 11)
- WHAMM (WASP homolog associated with actin, golgi membranes and microtubules)
- ACTN2 (actinin alpha 2)
- PEAK1 (pseudopodium enriched atypical kinase 1)
- ACTN3 (actinin alpha 3)
- RHOD (ras homolog family member D)
- COL17A1 (collagen type XVII alpha 1 chain)
- ITGB4 (integrin subunit beta 4)
- SRC (SRC proto-oncogene, non-receptor tyrosine kinase)
- PIP5K1A (phosphatidylinositol-4-phosphate 5-kinase type 1 alpha)
- TAOK2 (TAO kinase 2)
- LAMC1 (laminin subunit gamma 1)
- CORO2B (coronin 2B)
- THSD1 (thrombospondin type 1 domain containing 1)
